# vegfr1

Organism: Homo sapiens
Source: Harmonizome dataset GeneRIF Biological Term Annotations
Set type: biological term
Association: gene-biological term associations from literature-supported statements describing functions of genes
Measurement: association by literature curation

Genes (49):
ABCB5 AFP AKT1 CAV1 CREB1 CXCR4 EGFR EGR1 EGR3 ELF1 EPAS1 ETS1 FGF2 FGFR1 FGFR2 FLT1 FLT4 HIF1A ITGA4 ITGA5 ITGAV ITGB1 KDR KRAS MET
MMP9 MYCN NFATC2 NRP1 PDGFA PDGFRA PDGFRB PGF PIGF PIK3C2A PIK3CG PLG PROK1 RAB4A SEMA3A SERPINF1 TIMP2 TKTL1 TP53 VEGFA VEGFB VEGFC VEGFD VWF
